Organism: Macaca mulatta
Source: Gene Ontology annotations
Aspect: biological process
Evidence codes: IEA electronic annotation

Genes annotated directly (2):
- EMP2 (epithelial membrane protein 2): involved in, IEA
- PARVA (parvin alpha): involved in, IEA

Further genes annotated to more specific terms (38):
DLG1 C9H10orf71 KCNJ2 MYH13 TNNT2 SCN4B KCNJ8 CACNA1D SCN2B VIL1 CACNB2 MRPS6 KCNE5 SCN1A SCN1B EPDR1 QKI CACNA2D1 KCNJ5 KCNE3 RYR2 LUZP1 ANK2 ACTC1 GSN
SCN5A KCNA5 PKP2 KCNQ1 TNNC1 SCN3B CCDC88C PIK3CA MYH6 KCNH2 GPD1L CACNA1C KCNE4

GO term: actin-mediated cell contraction
The actin filament-based process in which cytoplasmic actin filaments slide past one another resulting in contraction of all or part of the cell body.
Identifier: GO:0070252
Parent terms: is a actin filament-based movement
Child terms with annotated genes: apical constriction (2); actin-myosin filament sliding (4); cytoplasmic actin-based contraction involved in cell motility (1); cardiac muscle cell contraction (29); myofibroblast contraction (2)
